RORC (RAR related orphan receptor C)
Homo sapiens, ChEA3 tissue library, skin

Content: genes co-expressed with the factor in samples of this tissue

Co-expressed genes (300):
TACC2, CASZ1, IL34, DEGS2, RAPGEFL1, EPHB6, SPTBN2, BICDL1, PLA2G4F, HS3ST6, TGM5, GULOP, ALDH3A2, GGT6, IL20RA, CEBPA, EVPL, VPS13D, CRY2, VAV3, EPN2, NBEAL2, PSAPL1, LAMB4, ATP13A4,
SYNE2, RALGAPA2, TRIM29, TXNIP, PNPLA7, ZBTB16, IFFO2, MYH14, PARD3, KCNK7, RALGDS, PALMD, CHP2, ZBTB7B, TPPP3, HIP1R, ZBTB7C, ALDH2, TRPV6, CRACDL, FGFR3, FLG2, EEF2K, RP11-98L5.5, VIPR1,
PHYHIP, CDC42BPG, LRP4, ATG16L2, PDZD2, BNIPL, PNRC1, GRHL1, GPRIN2, COBL, SERPINA12, RAPGEF5, KIF13B, ZNF750, PTK2B, TSNARE1, RXRA, SLC46A2, POU2F3, CALCOCO1, BSPRY, PTPN3, IMPA2, PDK4, CD207,
DENND4C, SACK1F, CYP4F12, KRT10, FCGBP, CCDC3, RASSF5, DSP, DUOX1, CAMSAP3, GCSAM, EPHX2, CYP4F22, NOTCH3, RASAL1, PKP1, IL36R, EFNA3, SACK1G, LSP1, DGAT2, GRIFIN, ASPRV1, FLG, PER1,
ARHGEF4, ANO9, H6PD, HLA-DQB2, PIK3C2G, ARHGAP32, DMKN, PPL, IL17RE, CALML5, PPP1R13B, CDHR1, ITPR2, SNRK, FOXN1, TINCR, HR, ANKRD35, CELSR2, CST6, ARHGEF10L, SYTL1, DSC3, IRX3, PATJ,
CBX7, MYCL, MFSD2A, ANKHD1, POF1B, ARHGAP27, LTB4R2, ATG9B, ARHGEF37, PPFIBP2, ACER1, CES4A, RALGAPA1, KREMEN1, CH507-42P11.8, AHNAK2, CA12, LNPEP, NOD2, TPPP, SCEL, CERS4, THEM5, LRBA, C1orf21,
DSC1, KLF4, DEGS1, ARHGAP40, TMT1A, KDM3A, MACF1, JMJD7-PLA2G4B, KDM7A, KRT1, FHIP1A, MEGF9, TG, DOP1A, NEBL, VSIG8, ARHGEF12, OSBPL2, NR3C2, TMEM184A, SEMA4A, CLUHP6, EGLN3, IL37, GAREM1,
GATA3, TBC1D8, AZGP1, ISM1, DCST2, NGEF, ETS2, PARM1, HSD11B2, RDH12, MYCBP2, CACNA1H, GRAMD4, RAB40C, KIAA1671, ARHGAP30, KY, BICDL2, MYO15B, SH3RF2, SLC37A2, GPR157, PPFIA3, IL22RA1, ANO8,
ANK3, MED13L, MEF2A, TENM4, PIK3R1, NDRG2, ACSBG1, LCE2B, PPP1R13L, ESPN, AGFG2, NBPF19, MTHFD1P1, SEPTIN5, CERS3, SEMA3G, ECHDC2, FHDC1, AKAP13, PAIP2B, PRKCH, PPP2R2C, EXPH5, UNC93A, SLURP1,
BRD1, IDE, FAT2, PLXDC2, KRT2, PLEKHG5, ZC3H6, GRHL3, PLEKHN1, LY6D, LCE1C, NKPD1, WNT3A, KIFC2, ACVR1B, KLK11, HECTD4, NPIPB5, ASPG, MAP3K6, PAK6, GPT, KLF8, SYNE1, AQP5,
C2CD4D, RP11-274B21.1, LFNG, CLDN1, THBD, FAM13A, CREG1, MYO18A, LONRF1, EMP2, NEO1, LORICRIN, ULK3, PPP1R1B, ASH1L, BICD2, ANKRD12, ALDH3B2, WNK2, SRSF5, SPINK5, PLEKHM1P1, KAT6A, IL18RAP, TFCP2L1,
ENSAP1, NUMA1, ACSL1, IPPK, ARHGEF5, ATG2B, PIK3IP1, SGMS1, CTNND1, BCL6, TMEM164, EPHB3, MBNL3, TMEM154, ACP3, WNK1, CRYBG3, KCNJ18, ABCA12, MMRN2, UTRN, RP11-599B13.9, MAML3, RP11-208G20.3, DSG1
